microRNA set: neural tube development (GO:0021915)
Species: Rattus norvegicus
Database: miEAA, GO Annotations indirect mature

microRNAs (4):
- rno-miR-1-3p
- rno-miR-206-3p
- rno-miR-34a-3p
- rno-miR-34a-5p
